Organism: Escherichia coli K-12
Source: Gene Ontology annotations
Aspect: biological process
Evidence codes: IBA biological aspect of ancestor; IEA electronic annotation; IMP mutant phenotype

Genes annotated directly (1):
- mgsA: acts upstream of or within, IMP PMID:15489434 | involved in, IEA; IBA

GO term: methylglyoxal biosynthetic process
The chemical reactions and pathways resulting in the formation of methylglyoxal, CH3-CO-CHO, the aldehyde of pyruvic acid.
Identifier: GO:0019242
Synonyms: methylglyoxal anabolism; methylglyoxal biosynthesis; methylglyoxal formation; methylglyoxal synthesis
Parent terms: is a methylglyoxal metabolic process; is a ketone biosynthetic process; is a aldehyde biosynthetic process
